Gene list: LINC01506
Species: Homo sapiens
Database: Enrichr library lncHUB lncRNA Co-Expression
Set type: genes whose expression correlates most with the named gene across public RNA-seq samples
Resource: https://amp.pharm.mssm.edu/lnchub/

Genes (100):
- CCDC142 (coiled-coil domain containing 142)
- RBKS (ribokinase)
- ALKBH7 (alkB homolog 7, RNA demethylase)
- SMIM20 (small integral membrane protein 20)
- RNF181 (ring finger protein 181)
- UQCR11 (ubiquinol-cytochrome c reductase, complex III subunit XI)
- SIRT5 (sirtuin 5)
- FXYD2 (FXYD domain containing ion transport regulator 2)
- TMEM140 (transmembrane protein 140)
- DNPH1 (2'-deoxynucleoside 5'-phosphate N-hydrolase 1)
- CHCHD5 (coiled-coil-helix-coiled-coil-helix domain containing 5)
- PIH1D2 (PIH1 domain containing 2)
- TMEM179B (transmembrane protein 179B)
- KGD4 (alpha-ketoglutarate dehydrogenase subunit 4)
- CRYZ (crystallin zeta)
- TMEM176A (transmembrane protein 176A)
- ACSM2A (acyl-CoA synthetase medium chain family member 2A)
- ZMYND12 (zinc finger MYND-type containing 12)
- FUNDC2 (FUN14 domain containing 2)
- PTRHD1 (peptidyl-tRNA hydrolase domain containing 1)
- PINLYP (phospholipase A2 inhibitor and LY6/PLAUR domain containing)
- ACMSD (aminocarboxymuconate semialdehyde decarboxylase)
- TMEM139 (transmembrane protein 139)
- SLC37A4 (solute carrier family 37 member 4)
- NDUFA3 (NADH:ubiquinone oxidoreductase subunit A3)
- LAMTOR5 (late endosomal/lysosomal adaptor, MAPK and MTOR activator 5)
- SDHD (succinate dehydrogenase complex subunit D)
- UQCRQ (ubiquinol-cytochrome c reductase complex III subunit VII)
- TMEM126A (transmembrane protein 126A)
- TMEM256 (transmembrane protein 256)
- COX5B (cytochrome c oxidase subunit 5B)
- CISD1 (CDGSH iron sulfur domain 1)
- ZNF684 (zinc finger protein 684)
- NDUFA2 (NADH:ubiquinone oxidoreductase subunit A2)
- NDUFA7 (NADH:ubiquinone oxidoreductase subunit A7)
- C22orf15 (chromosome 22 open reading frame 15)
- RNF5 (ring finger protein 5)
- HSD17B8 (hydroxysteroid 17-beta dehydrogenase 8)
- NDUFB6 (NADH:ubiquinone oxidoreductase subunit B6)
- COX7B (cytochrome c oxidase subunit 7B)
- RPL26L1 (ribosomal protein L26 like 1)
- CLYBL (citramalyl-CoA lyase)
- ATRAID (all-trans retinoic acid induced differentiation factor)
- NAA38 (N-alpha-acetyltransferase 38, NatC auxiliary subunit)
- GLOD5 (glyoxalase domain containing 5)
- SHMT1 (serine hydroxymethyltransferase 1)
- HINT2 (histidine triad nucleotide binding protein 2)
- OST4 (oligosaccharyltransferase complex subunit 4, non-catalytic)
- PDZK1IP1 (PDZK1 interacting protein 1)
- SLC17A1 (solute carrier family 17 member 1)
- FXYD6-FXYD2 (FXYD6-FXYD2 readthrough)
- LINC01556 (long independently transcribed non-coding RNA 1556)
- RPL27 (ribosomal protein L27)
- MRPL22 (mitochondrial ribosomal protein L22)
- VPS37D (VPS37D subunit of ESCRT-I)
- FTCDNL1 (formiminotransferase cyclodeaminase N-terminal like)
- BLOC1S1 (biogenesis of lysosomal organelles complex 1 subunit 1)
- GLYAT (glycine-N-acyltransferase)
- HIGD2A (HIG1 hypoxia inducible domain family member 2A)
- NDUFB1 (NADH:ubiquinone oxidoreductase subunit B1)
- ZNHIT1 (zinc finger HIT-type containing 1)
- AGBL5 (AGBL carboxypeptidase 5)
- CCDC198 (coiled-coil domain containing 198)
- DMAC1 (distal membrane arm assembly component 1)
- CHCHD10 (coiled-coil-helix-coiled-coil-helix domain containing 10)
- COXFA4 (cytochrome c oxidase associated subunit FA4)
- GSTK1 (glutathione S-transferase kappa 1)
- BPHL (biphenyl hydrolase like)
- BKGD (beta-keto-L-gulonate decarboxylase)
- C1D (C1D nuclear receptor corepressor)
- HOGA1 (4-hydroxy-2-oxoglutarate aldolase 1)
- ATOX1 (antioxidant 1 copper chaperone)
- TIMM8B (translocase of inner mitochondrial membrane 8 homolog B)
- FUOM (fucose mutarotase)
- TMEM126B (transmembrane protein 126B)
- RBP5 (retinol binding protein 5)
- ECI1 (enoyl-CoA delta isomerase 1)
- SMIM26 (small integral membrane protein 26)
- C15orf61 (chromosome 15 open reading frame 61)
- UGT2B7 (UDP glucuronosyltransferase family 2 member B7)
- ATP5MK (ATP synthase membrane subunit k)
- C1orf53 (chromosome 1 open reading frame 53)
- TMEM176B (transmembrane protein 176B)
- MRPL34 (mitochondrial ribosomal protein L34)
- CFAP68 (cilia and flagella associated protein 68)
- TSACC (TSSK6 activating cochaperone)
- TMEM252 (transmembrane protein 252)
- TZMP1 (transition zone microprotein 1)
- ACY1 (aminoacylase 1)
- BHMT2 (betaine--homocysteine S-methyltransferase 2)
- ABHD14A-ACY1 (ABHD14A-ACY1 readthrough)
- MED11 (mediator complex subunit 11)
- TINAG (tubulointerstitial nephritis antigen)
- MRPL53 (mitochondrial ribosomal protein L53)
- SDHAF4 (succinate dehydrogenase complex assembly factor 4)
- MRPL33 (mitochondrial ribosomal protein L33)
- TATDN1 (TatD DNase domain containing 1)
- DPM3 (dolichyl-phosphate mannosyltransferase subunit 3, regulatory)
- TMEM223 (transmembrane protein 223)
- LRMDA (leucine rich melanocyte differentiation associated)
